Organism: Mus musculus
Source: Enrichr library MGI Mammalian Phenotype Level 4 2024
Set type: genes associated with a phenotype
Resource: http://www.informatics.jax.org/

Genes (29):
- Egflam (EGF-like, fibronectin type III and laminin G domains)
- Gnat2 (G protein subunit alpha transducin 2)
- Ttll5 (tubulin tyrosine ligase-like family, member 5)
- Prkcq (protein kinase C, theta)
- Atoh7 (atonal bHLH transcription factor 7)
- Crx (cone-rod homeobox)
- Gucy2d (guanylate cyclase 2d)
- MIR124-1HG
- Cep78 (centrosomal protein 78)
- Thrb (thyroid hormone receptor beta)
- Cabp4 (calcium binding protein 4)
- Rpgr (retinitis pigmentosa GTPase regulator)
- Gja10 (gap junction protein, alpha 10)
- C1qtnf5 (C1q and tumor necrosis factor related protein 5)
- Impg2 (interphotoreceptor matrix proteoglycan 2)
- Nrl (neural retina leucine zipper gene)
- Rho (rhodopsin)
- MIR124-1
- Rab28 (RAB28, member RAS oncogene family)
- Rorb (RAR-related orphan receptor beta)
- Prom1 (prominin 1)
- Cacna1f (calcium channel, voltage-dependent, alpha 1F subunit)
- Spata7 (spermatogenesis associated 7)
- Prph2 (peripherin 2)
- Cerkl (ceramide kinase-like)
- Rs1 (retinoschisis (X-linked, juvenile) 1 (human))
- Neurod1 (neurogenic differentiation 1)
- Cnga3 (cyclic nucleotide gated channel alpha 3)
- Nr2e3 (nuclear receptor subfamily 2, group E, member 3)

Set: Abnormal Retina Cone Cell Morphology MP:0001006
